Transcription factor: ELF3 (E74 like ETS transcription factor 3)
Species: Homo sapiens
Database: ChEA3 tissue library, all tissues
Content: genes co-expressed with the factor in samples of this tissue

Co-expressed genes (300):
SLC44A4, TJP3, TSPAN1, AGR3, CLDN7, CLDN4, FXYD3, BICDL2, TMC4, CXCL17, MS4A8, FAM3D, PLEKHS1, PRR15, CGN, WFDC2, RP11-467J12.4, BAIAP2L1, MUC20, SPEF1, CIMIP1, ST6GALNAC1, ATP2C2, MYH14, CCDC17,
SNTN, CYP4B1, RSPH1, LRRC46, FOXJ1, CDS1, LDLRAD1, TFF3, CIBAR2, CCDC78, UBXN10, GAS2L2, ST14, B3GNT3, WDR38, CAPN9, CD164L2, TPPP3, SCNN1A, CDHR3, CFAP45, PRSS8, C1orf87, ALDH3B1, CCDC190,
C11orf16, TEKT1, NHSL3, CLIC6, FUT3, FAM216B, LRRC10B, LRRC23, DNAI2, CLXN, TSPAN8, CRACDL, CLDN3, MISP, CYP2F1, CR392000.1, CFAP157, DCDC2B, TUBA4B, RAB25, ODAD1, DNAH9, PRR15L, DNAH3, EPCAM,
MUC1, SPATA18, BPIFB1, KLF5, SAXO2, LRRC71, DHRS9, AQP3, TMEM190, CFAP43, CFAP100, CROCC2, TACSTD2, CCDC33, SCNN1B, CFAP65, MYO5B, SMIM22, APOBEC4, DRC3, ERN2, SCGB3A1, ZMYND10, SPINT1, NWD1,
CNGA4, DNAI1, MSMB, CAPSL, ROPN1L, PRSS22, INAVA, F11R, LCN2, VWA3B, VILL, CAPS, SCGB1A1, GSTA2, WFDC6, EZR, DNAAF1, RSPH4A, DTHD1, SACK1E, LOC102723475, GSTA1, C11orf97, TMEM54, GALNT3,
SDC4, CEACAM5, DNAH5, PLEKHG7, MUC4, TEKT4, DRC1, DNAH12, PRDX5, CFAP141, CFAP73, ADH7, SPAG6, EHF, MST1R, AQP5, EPS8L2, ECT2L, CLMN, DNAH2, CFAP52, MUC13, CFAP126, STOML3, CACNG6,
CDX2, CFAP57, CELSR1, SLPI, KRT19, FAM81B, PRR29, MYO1D, DNAH10, NHLRC4, ELMO3, ARHGEF16, CDH17, PLAAT2, CFAP90, LGALS4, CAPN5, EPS8L3, CFAP70, MUC15, CCDC146, EPB41L4B, NECTIN4, CDC42BPG, TMEM231,
CDH1, ERICH3, DNAJA4, MUC5AC, ENTPD8, CIB1, CHST9, FHAD1, AGR2, ATP8B1, GPA33, CDX1, CYB561, MORN5, CIMAP3, DUOXA1, EFNA1, CFAP46, MAPK15, CBLC, ALDH3A1, PPP1R16A, TUBB4B, CTNND1, KRT20,
USH1C, GGT6, HOATZ, TMEM45B, CYP2B7P, CEACAM6, MALL, GNA11, CFAP44, LAD1, HSD11B2, DUOX1, CROCC, ADH1C, SDCBP2, TMEM125, PIGR, RAB11FIP1, DRC7, DRC10, LSR, ERBB3, PLS1, SERPINB11, CIMIP2B,
TSPAN19, CDC42EP5, ZBBX, PHGR1, TCIM, B4GALNT3, ANKRD66, HHLA2, LLGL2, GPX2, C9orf152, CFAP91, SPAG17, CAPN13, KIF19, RBM47, S100P, MUC16, CAPN8, TSPAN15, ADGRF1, CHP2, CLDN23, VSIG2, PLXNB2,
SLC22A4, LRP11, ALS2CL, CCL15-CCL14, PLEKHG6, USP43, AGBL2, SRD5A2, BPIFA1, NHERF4, C7orf57, ARHGEF5, ANKRD65, RIBC1, ECRG4, PKP3, RIPK4, DNAH6, CABCOCO1, AOC1, CFAP184, DNAAF3, CLRN3, SHROOM3, FRMPD2,
DNALI1, PTPRH, FANK1, HYDIN, FAM3B, RP1, TTLL9, ABCA13, IRF6, POF1B, CCDC40, PIERCE1, ANXA4, AK7, GUCY2C, CYP4F12, MYO5C, CMTM4, TRIM31, IFT172, LRRC31, PLPP2, GRHL2, KIAA1671, ZG16
